Organism: Danio rerio
Source: Gene Ontology annotations
Aspect: molecular function
Evidence codes: IBA biological aspect of ancestor; IEA electronic annotation

Genes annotated directly (2):
- mthfd1a: enables, IEA; IBA
- mthfd2l (methylenetetrahydrofolate dehydrogenase (NADP+ dependent) 2 like): enables, IEA; IBA

GO term: methenyltetrahydrofolate cyclohydrolase activity
Catalysis of the reaction: 5,10-methenyltetrahydrofolate + H2O = 10-formyltetrahydrofolate.
Identifier: GO:0004477
Synonyms: 5,10-methenyl-THF cyclohydrolase activity
Parent terms: is a cyclohydrolase activity
